AlphaE beta7 integrin cell surface interactions
Rattus norvegicus, NCI-Nature Pathway Interaction Database, Enrichment Map gene sets

Note: members projected from human orthologs

Genes (2):
Itgb7, Cdh1
